Gene list: WP_AMINO_ACID_METABOLISM_IN_TRIPLE_NEGATIVE_BREAST_CANCER_CELLS
Species: Homo sapiens
Database: MSigDB 2026.2.Hs, WikiPathways
Description: Amino acid metabolism in triple negative breast cancer cells
Exact source: WP5213

Members (7):
- GLS (glutaminase)
- PHGDH (phosphoglycerate dehydrogenase)
- PSAT1 (phosphoserine aminotransferase 1)
- PSPH (phosphoserine phosphatase)
- SLC1A5 (solute carrier family 1 member 5)
- SLC2A1 (solute carrier family 2 member 1)
- SLC7A11 (solute carrier family 7 member 11)
